Organism: Caenorhabditis elegans
Source: WormEnrichr library Coexpression Predicted GO Biological Process 2018
Set type: genes predicted for the term from their co-expression with genes already linked to it

Genes (142):
- slo-2 (RCK N-terminal domain-containing protein)
- jnk-1 (Stress-activated protein kinase jnk-1)
- mca-2 (Calcium-transporting ATPase)
- camt-1 (Calmodulin-binding transcription activator homolog 1)
- got-1.2 (Aspartate aminotransferase, cytoplasmic)
- snt-4 (C2 domain-containing protein)
- hif-1 (Hypoxia-inducible factor 1;PAS domain-containing protein)
- egl-8 (1-phosphatidylinositol 4,5-bisphosphate phosphodiesterase;1-phosphatidylinositol 4,5-bisphosphate phosphodiesterase beta egl-8;Phosphoinositide phospholipase C)
- aex-3 (MAP kinase-activating death domain protein)
- trak-1 (HAP1 N-terminal domain-containing protein)
- klu-1 (C2H2-type domain-containing protein)
- kin-36 (Protein kinase domain-containing protein)
- jph-1 (Junctophilin-1)
- lgc-50 (Ligand-gated ion channel 50)
- mrp-1 (ABC-type glutathione-S-conjugate transporter)
- eat-4 (Major facilitator superfamily (MFS) profile domain-containing protein;putative vesicular glutamate transporter eat-4)
- avr-15 (Ig-like domain-containing protein;Neurotransmitter-gated ion-channel transmembrane domain-containing protein)
- rbf-1 (Rabphilin-1)
- dyc-1 (Dystrophin-like protein 1)
- haf-9 (ABC-type antigen peptide transporter)
- kcc-2 (K+/Cl-Cotransporter)
- kin-2 (cAMP-dependent protein kinase regulatory subunit)
- slo-1 (BK channel;Calcium-activated potassium channel slo-1)
- tom-1 (Lethal giant larvae homologue 2 domain-containing protein;V-SNARE coiled-coil homology domain-containing protein)
- egl-44 (TEA domain-containing protein;Transcription enhancer factor-like protein egl-44)
- swt-1 (Sugar transporter SWEET1)
- tat-2 (Phospholipid-transporting ATPase)
- acy-3 (adenylate cyclase)
- pxl-1 (Paxillin homolog 1)
- nep-2 (Neprilysin-2)
- unc-58 (Potassium channel domain-containing protein;Uncoordinated protein 58)
- aat-5 (Amino Acid Transporter)
- rab-3 (Ras-related protein Rab-3)
- R07E3.1 (Papain family cysteine protease;Pept_C1 domain-containing protein)
- gcy-28 (Receptor-type guanylate cyclase gcy-28)
- npr-28 (G-protein coupled receptors family 1 profile domain-containing protein)
- soc-2 (Leucine-rich repeat protein soc-2)
- sta-2 (Signal transducer and activator of transcription b)
- ptl-1 (Microtubule-associated protein)
- ras-1 (R-RAS related)
- abts-3 (Bicarbonate transporter-like transmembrane domain-containing protein)
- eff-1 (Protein kinase domain-containing protein)
- fbxl-1 (F-box/LRR-repeat protein fbxl-1)
- twk-8 (Potassium channel domain-containing protein)
- kin-29 (Serine/threonine-protein kinase kin-29)
- hlh-11 (Helix-loop-helix protein 11)
- unc-43 (Calcium/calmodulin-dependent protein kinase II association-domain domain-containing protein;Calcium/calmodulin-dependent protein kinase type II)
- dop-5 (G-protein coupled receptors family 1 profile domain-containing protein)
- F10E7.9 (Amino acid permease/ SLC12A domain-containing protein)
- tni-4 (Troponin I 4)
- vha-5 (V-type proton ATPase 116 kDa subunit a 2)
- cpz-2 (cathepsin X)
- unc-18 (Acetylcholine regulator unc-18)
- ipp-5 (inositol-polyphosphate 5-phosphatase;putative type I inositol 1,4,5-trisphosphate 5-phosphatase)
- sma-10 (Leucine-rich repeats and immunoglobulin-like domains protein sma-10)
- sulp-7 (SLC26A/SulP transporter domain-containing protein;STAS domain-containing protein)
- nac-3 (Sodium-dependent high-affinity dicarboxylate transporter 3)
- fut-8 (Alpha-(1,6)-fucosyltransferase)
- egl-10 (Regulator of G-protein signaling egl-10)
- gar-2 (G-protein coupled receptors family 1 profile domain-containing protein;Muscarinic acetylcholine receptor gar-2)
- pept-3 (Peptide transporter 3)
- sesn-1 (Sestrin homolog)
- gpa-7 (Guanine nucleotide-binding protein alpha-7 subunit)
- nlp-14 (Neuropeptide-Like Protein)
- plc-1 (1-phosphatidylinositol 4,5-bisphosphate phosphodiesterase epsilon-1;Phosphoinositide phospholipase C)
- dop-2 (Dopamine receptor 2)
- catp-7 (Cation-transporting ATPase)
- unc-9 (Innexin;Innexin unc-9)
- frm-3 (FYVE, RhoGEF and PH domain-containing protein 6;Moesin/ezrin/radixin homolog 1)
- lin-18 (Inactive tyrosine-protein kinase RYK)
- pde-6 (Phosphodiesterase;putative 3',5'-cyclic phosphodiesterase pde-6)
- pde-1 (Phosphodiesterase;putative 3',5'-cyclic phosphodiesterase pde-1)
- dlk-1 (Mitogen-activated protein kinase kinase kinase dlk-1)
- unc-103 (Cyclic nucleotide-binding domain-containing protein;Potassium voltage-gated channel unc-103)
- pcp-1 (Putative serine protease pcp-1)
- dhhc-2 (Palmitoyltransferase)
- flp-18 (SVPGVLRF-amide 3)
- mgl-2 (G-protein coupled receptors family 3 profile domain-containing protein)
- zipt-2.1 (Zinc transporter ZIP3)
- ace-2 (Carboxylic ester hydrolase)
- pde-4 (Phosphodiesterase;putative 3',5'-cyclic-AMP phosphodiesterase pde-4)
- ncr-1 (NPC intracellular cholesterol transporter 1 homolog 1)
- unc-14 (RUN domain-containing protein)
- unc-7 (Innexin;Innexin unc-7)
- fbl-1 (Fibulin-1)
- lfe-2 (Inositol-trisphosphate 3-kinase homolog)
- ncx-4 (Sodium/calcium exchanger membrane region domain-containing protein)
- gpa-12 (Guanine nucleotide-binding protein alpha-12 subunit)
- ccch-1 (C3H1-type domain-containing protein)
- exc-5 (DH domain-containing protein)
- bar-1 (Beta-catenin/armadillo-related protein 1)
- cdka-1 (Cyclin-dependent kinase 5 activator 1)
- madf-9 (MADF domain-containing protein)
- unc-36 (Voltage-dependent calcium channel unc-36)
- mef-2 (MEF2 transcription factor homolog)
- faah-1 (Fatty acid amide hydrolase 1)
- unc-13 (Phorbol ester/diacylglycerol-binding protein unc-13;Protein kinase C)
- avr-14 (Ig-like domain-containing protein;Neurotransmitter-gated ion-channel ligand-binding domain-containing protein)
- ist-1 (IRS-type PTB domain-containing protein)
- vha-16 (V-type proton ATPase subunit)
- nhx-2 (Na(+)/H(+) exchanger protein 2)
- unc-82 (Protein kinase domain-containing protein)
- gpa-3 (Guanine nucleotide-binding protein alpha-3 subunit)
- unc-64 (Syntaxin-1A homolog)
- pdfr-1 (Calcitonin receptor-like protein 1)
- lin-2 (Protein lin-2)
- snf-3 (Sodium- and chloride-dependent betaine transporter)
- inx-16 (Innexin-16)
- mans-2 (Mannosyl-oligosaccharide 1,2-alpha-mannosidase mans-2)
- tpa-1 (Protein kinase C-like 1)
- clip-1 (CAP-Gly domain-containing linker protein 1 homolog)
- trk-1 (Protein kinase domain-containing protein)
- dpy-31 (Zinc metalloproteinase dpy-31)
- B0303.11 (Solute carrier family 12 protein B0303.11)
- haf-4 (ABC-type antigen peptide transporter)
- gpcp-1 (Putative glycerophosphocholine phosphodiesterase GPCPD1 homolog 1)
- bas-1 (Aromatic-L-amino-acid decarboxylase)
- ZC190.4 (SAM domain-containing protein)
- sem-4 (Spalt-like protein sem-4)
- kin-1 (cAMP-dependent protein kinase catalytic subunit)
- unc-49 (Gamma-aminobutyric acid receptor subunit beta;Neur_chan_memb domain-containing protein;Neurotransmitter-gated ion-channel ligand-binding domain-containing protein;Neurotransmitter-gated ion-channel transmembrane domain-containing protein;uncharacterized protein)
- saeg-1 (Suppressor of activated egl-4 protein 1)
- nkb-3 (Sodium/potassium-transporting ATPase subunit beta;putative sodium/potassium-transporting ATPase subunit beta-3)
- snf-11 (Transporter)
- nlg-1 (Carboxylesterase type B domain-containing protein;Neuroligin-1)
- ceh-18 (Homeobox protein ceh-18;POU domain protein)
- klu-2 (C2H2-type domain-containing protein)
- qui-1 (Protein qui-1)
- gbb-1 (G-protein coupled receptors family 3 profile domain-containing protein;Gamma-aminobutyric acid type B receptor subunit 1)
- vha-20 (Renin receptor-like C-terminal transmembrane spanning segment domain-containing protein)
- Y70G10A.3 (Solute carrier organic anion transporter family member)
- marc-5 (RING-CH-type domain-containing protein)
- tax-6 (Serine/threonine-protein phosphatase 2B catalytic subunit)
- lin-14 (Protein lin-14)
- lgc-39 (Ligand-Gated ion Channel)
- twk-7 (TWiK family of potassium channels protein 7)
- F21D12.3 (Amino acid transporter transmembrane domain-containing protein)
- ckr-2 (G-protein coupled receptors family 1 profile domain-containing protein)
- cpna-5 (Copine family protein 5)
- klf-1 (Kruppel-like factor 1)
- egl-15 (Myoblast growth factor receptor egl-15;receptor protein-tyrosine kinase)
- egl-19 (Voltage-dependent L-type calcium channel subunit alpha)

Gene list: amino acid transport (GO:0006865)
